Organism: Mus musculus
Source: Alliance of Genome Resources disease annotations
Evidence codes: IEA electronic annotation

Associated genes (2):
- Krit1 (KRIT1, ankyrin repeat containing): implicated via orthology, IEA based on KRIT1 (Hsa), krit1 (Dre)
- Ptgis (prostaglandin I2 (prostacyclin) synthase): implicated via orthology, IEA based on PTGIS (Hsa)

Disease: cerebral cavernous malformation 1
A cerebral cavernous malformation that has material basis in heterozygous mutation in the KRIT1 gene on chromosome 7q21.
Identifier: DOID:0080491
Synonyms: CCM1; cerebral cavernous malformations 1; KRIT1-RELATED CONDITION; KRIT1-RELATED DISORDERS
Parent terms: is a autosomal dominant disease; is a Familial Cerebral Cavernous Malformation
